persistent right dorsal aorta
Mus musculus (genes given as human orthologs), Harmonizome dataset MPO Gene-Phenotype Associations

persistence of the right dorsal aorta after development; the right dorsal aorta normally regresses but when it persists, a double aortic arch develops; if the left dorsal aorta also regresses, a right aortic arch forms (Mammalian Phenotype Ontology, MP_0010572)

Link: http://www.informatics.jax.org/searches/Phat.cgi?id=MP:0010572
Set type: phenotype
Association: gene-phenotype associations from phenotyping studies of knockout mice
Measurement: association by various assays depending on phenotype

Genes (7):
- VEGFA (vascular endothelial growth factor A)
- EDNRA (endothelin receptor type A)
- PAX3 (paired box 3)
- TFAP2A (transcription factor AP-2 alpha)
- ECE1 (endothelin converting enzyme 1)
- SOX4 (SRY-box transcription factor 4)
- TGFB2 (transforming growth factor beta 2)
